GO term: N-terminal peptidyl-glutamic acid acetylation
Species: Mus musculus
Database: Gene Ontology annotations
Description: The acetylation of the N-terminal glutamic acid of proteins to form the derivate acetyl-glutamic acid.
Identifier: GO:0018002
Parent terms: is a N-terminal protein amino acid acetylation; is a peptidyl-glutamic acid modification
Aspect: biological process
Evidence codes: ISO sequence orthology; ISS sequence or structural similarity

Genes annotated directly (2):
- Naa20 (N(alpha)-acetyltransferase 20, NatB catalytic subunit): involved in, ISS; ISO
- Naa80 (N(alpha)-acetyltransferase 80, NatH catalytic subunit): involved in, ISS; ISO
